P-type cadmium transporter activity
Arabidopsis thaliana, Gene Ontology annotations

Enables the transfer of a solute or solutes from one side of a membrane to the other according to the reaction: ATP + H2O + Cd2+(in) = ADP + phosphate + Cd2+(out).

Identifier: GO:0008551
Synonyms: cadmium exporting ATPase activity; cadmium-translocating P-type ATPase activity
Parent terms: is a cadmium ion transmembrane transporter activity; is a P-type ion transporter activity; is a ATPase-coupled monoatomic cation transmembrane transporter activity
Aspect: molecular function
Evidence codes: IEA electronic annotation

Genes annotated directly (3):
- HMA1 (heavy metal atpase 1): enables, IEA
- HMA4 (heavy metal atpase 4): enables, IEA
- HMA2 (heavy metal atpase 2): enables, IEA
